Organism: Homo sapiens
Source: Gene Ontology annotations
Aspect: biological process
Evidence codes: IEA electronic annotation

Genes annotated directly (1):
- NPY (neuropeptide Y): involved in, IEA

GO term: short-day photoperiodism
Any process that results in a change in state or activity of an organism (in terms of movement, secretion, enzyme production, gene expression, etc.) as a result of detection of, or exposure to, a day length that falls short of a particular duration known as the 'critical day length'. The critical day length varies between species. Although the term short-day is used, most species actually respond to the duration of the night, so that the response will occur when a period of darkness exceeds the number of hours defined by 24 hours minus the critical day length.
Identifier: GO:0048572
Synonyms: long-night photoperiodism; response to long-night; response to short-day
Parent terms: is a photoperiodism
